Organism: Homo sapiens
Source: ENCORI (starBase), predicted sites supported by Argonaute CLIP-seq

Targets (278):
A2M, ABCA3, ABCC3, ABI2, ABL2, ABLIM1, AC010463.1, AC012213.5, AC026464.6, ACHE, ACTR1A, ACVR2B, ACVRL1, ADARB1, ADCY1, ADCY9, ADD2, ADNP, AGO1, AKAP11, AKIRIN1, ALDH3B2, ANGPTL2, ANO7, ANP32E,
API5, ARHGAP33, ARHGAP35, ARHGDIA, ARMC1, ARRDC3, ASIC1, ATP11A, ATP11B, ATP2B4, ATP6V0E2, ATP8A1, B4GALT7, BABAM1, BCL10, BCL2L11, BCL2L2, BCL2L2-PABPN1, BCL6, BCL9L, BTBD2, BTBD9, BTN3A2, C1S, CALM1,
CAPZB, CAVIN1, CBFA2T3, CC2D1B, CCM2, CCND1, CCNF, CCNL2, CD276, CD47, CD93, CDC42BPA, CDCA4, CDCP1, CDKN2A, CERCAM, CGA, CHD4, CHMP2B, CMTM4, COG8, CRMP1, CSNK1D, CTBP1, CYB5A,
CYB5R5, CYTH3, DAB2, DCLK1, DGCR8, DHCR24, DNAJC16, DOT1L, DTYMK, DUS1L, DUSP3, DYRK2, EEF2, ELAVL3, ELOVL5, EPN2, ERBB2, ETS1, EVL, FADS1, FAM89A, FBXO31, FLNB, FLNC, FLRT2,
FOXF1, FOXK1, FRAT2, FSTL3, FZD1, GALNT11, GANAB, GET1, GIPC1, GNA11, GOT1, GRIA2, GSR, HDAC4, HELZ, HIPK3, HMGA2, HMOX1, ICMT, IGF1R, INCENP, INSR, JAG1, JRK, JUN,
KCNH2, KDM2A, KIF1A, KLHL21, KRT8, LAMB1, LASP1, LDLR, LINGO1, LIPA, LMTK2, LRFN1, LRRN1, MAFF, MANEAL, MAP1B, MAP2, MAP3K20, MAPK1, MARCKS, MBNL1, MDM2, MFN2, MNT, MOB2,
MPZL1, MRPL27, MTR, MTUS1, MYD88, MYO9B, NBPF10, NBPF15, NDRG1, NDRG3, NDST1, NECTIN1, NFKBIZ, NIPAL1, NPLOC4, NPTXR, NR2F6, NRARP, NT5E, NTPCR, ODC1, ONECUT3, PABPN1, PCBD2, PDF,
PDK1, PDPR, PDXK, PDZRN3, PHF13, PIP5K1C, PLA2G12A, PLOD3, POU2F2, PPAT, PROSER2, PRR14L, PSMD1, PSMD2, PTMA, PTPN11, PTTG1IP, RASD1, RBFOX2, RBM22, RBM38, RHBDF1, RIMKLB, RNF24, RNF34,
RPL35, RPP25, RYR2, S100A4, SACM1L, SCARB2, SEC24C, SEC61A1, SEMA4C, SEMA6B, SEPTIN4, SERPINE1, SHROOM3, SIPA1L3, SLBP, SLC22A23, SLC23A2, SLC25A32, SLC38A1, SLC6A6, SLC6A8, SLC7A1, SMAD1, SMARCD2, SMIM13,
SOX4, SPARC, SPRY1, SPTBN1, ST3GAL4, STAT3, STAU1, STAU2, STMN1, STRADA, STX16, SUPT16H, SYNCRIP, TFF1, TFRC, THSD4, TIMP2, TM9SF4, TMCC2, TMEM250, TMEM50A, TMSB10, TRIB2, TRIP11, TSPAN3,
TSPAN5, TSPAN9, TTL, TTYH3, UBE2E1, UBE2L3, UBXN4, UCHL1, UNC13A, UPF1, USB1, VPS13C, VRK1, WDR5, WIPI1, WNT5A, WWC3, XPO6, YARS1, ZBED4, ZC3H4, ZHX3, ZKSCAN8, ZNF343, ZNF384,
ZNF516, ZNF652, ZNF74

microRNA: hsa-miR-187-3p
